# NADP binding

Organism: Dictyostelium discoideum
Source: Gene Ontology annotations
Aspect: molecular function
Evidence codes: IBA biological aspect of ancestor; IDA direct assay; IEA electronic annotation; ISS sequence or structural similarity

Binding to nicotinamide-adenine dinucleotide phosphate, a coenzyme involved in many redox and biosynthetic reactions; binding may be to either the oxidized form, NADP+, or the reduced form, NADPH.

Genes annotated directly (9):
- gnd (6-phosphogluconate dehydrogenase): enables, IEA; IBA
- grxA (hypothetical protein): enables, IDA PMID:16678813
- erg24 (Delta-sterol reductase): enables, ISS
- gsr (glutathione reductase): enables, IDA PMID:16678813; IEA
- redA (NADPH-cytochrome-P450 oxidoreductase): enables, ISS PMID:18218133
- DDB_G0269046 (NAD+ transhydrogenase): enables, IBA
- pyd1 (dihydropyrimidine dehydrogenase): enables, IBA
- DDB_G0286755 (dihydrofolate reductase): enables, IEA; IBA
- redC (NADPH-dependent diflavin oxidoreductase 1): enables, ISS; IEA

Genes annotated directly: enables, IEA (19):
- DDB_G0271660 (hypothetical protein)
- DDB_G0271752 (NADH:flavin oxidoreductase/NADH oxidase domain-containing protein)
- DDB_G0289605 (hypothetical protein)
- DDB_G0293114 (NADH:flavin oxidoreductase/NADH oxidase domain-containing protein)
- DDB_G0289931 (hypothetical protein)
- gpdA (NAD+-dependent glyceraldehyde phosphate dehydrogenase)
- DDB_G0277969 (NADH:flavin oxidoreductase/NADH oxidase domain-containing protein)
- DDB_G0289929 (hypothetical protein)
- DDB_G0289925 (N,N-dimethylaniline,NADPH:oxygen oxidoreductase, N-oxide-forming)
- hibA (3-hydroxyisobutyrate dehydrogenase)
- DDB_G0289779 (hypothetical protein)
- DDB_G0289927 (hypothetical protein)
- DDB_G0279473 (NADH:flavin oxidoreductase/NADH oxidase domain-containing protein)
- g6pd-2 (glucose 6-phosphate-1-dehydrogenase)
- DDB_G0287765 (NADH:flavin oxidoreductase/NADH oxidase domain-containing protein)
- DDB_G0286923 (NADH:flavin oxidoreductase/NADH oxidase domain-containing protein)
- DDB_G0287561 (NADH:flavin oxidoreductase/NADH oxidase domain-containing protein)
- g6pd-1 (glucose 6-phosphate-1-dehydrogenase)
- redB (NADPH-cytochrome-P450 oxidoreductase)

Further genes annotated to more specific terms (6):
thyA, ksrA-2, padA, qdpr, ksrA-1, argC

Identifier: GO:0050661
Synonyms: nicotinamide adenine dinucleotide phosphate binding
Parent terms: is a adenyl nucleotide binding
Child terms with annotated genes: NADP+ binding (1); NADPH binding (5)
